# beta-catenin binding

Organism: Xenopus tropicalis
Source: Gene Ontology annotations
Aspect: molecular function
Evidence codes: IBA biological aspect of ancestor; IEA electronic annotation; ISS sequence or structural similarity

Binding to a catenin beta subunit.

Genes annotated directly (3):
- sox17a (SRY-box 17 alpha): enables, ISS
- sox3 (SRY-box 3): enables, ISS
- dvl3 (dishevelled segment polarity protein 3): enables, ISS

Genes annotated directly: enables, IEA (5):
cav1 med12 pin1 chd8 lzic

Genes annotated directly: enables, IEA; IBA (5):
apc apc2 bcl9 bcl9l ctnnbip1

Genes annotated directly: enables, IBA (40):
- amer2 (APC membrane recruitment protein 2)
- cdh5 (cadherin 5)
- cdh26 (cadherin 26)
- dchs1 (dachsous cadherin-related 1)
- axin2 (axin 2)
- LOC116410963
- vcl (vinculin)
- LOC101733157 (cadherin-related family member 5)
- cdh17 (cadherin 17)
- cdh24 (cadherin 24)
- celsr3 (cadherin EGF LAG seven-pass G-type receptor 3)
- cdh22 (cadherin 22)
- LOC116406464
- cdh2 (cadherin 2)
- cdh8 (cadherin 8)
- ctnna1 (catenin alpha 1)
- gsk3b (glycogen synthase kinase 3 beta)
- cdhr2 (cadherin related family member 2)
- cdh18 (cadherin 18)
- cdh19 (cadherin 19, type 2)
- amer3 (APC membrane recruitment protein 3)
- cdh13 (cadherin 13)
- cdh3 (cadherin 3)
- cdh16 (cadherin 16)
- cdh20 (cadherin 20)
- fat3 (FAT atypical cadherin 3)
- ctnna2 (catenin alpha 2)
- fat1 (FAT atypical cadherin 1)
- cdh6 (cadherin 6)
- cdh12 (cadherin 12, type 2 (N-cadherin 2))
- cdh11 (cadherin 11)
- cdh4 (cadherin 4)
- ajap1 (adherens junctions associated protein 1)
- cdh9 (cadherin 9, type 2 (T1-cadherin))
- LOC100492690 (cadherin-like protein 26)
- cdh10 (cadherin 10, type 2 (T2-cadherin))
- amer1 (APC membrane recruitment protein 1)
- cdh1 (cadherin 1, type 1)
- cdh15 (cadherin 15)
- cdh7 (cadherin 7)

Identifier: GO:0008013
Parent terms: is a protein binding
